Compound: CHEMBL377855
Species: Homo sapiens
Database: Probes & Drugs

Targets (4):
- S1PR4 (sphingosine-1-phosphate receptor 4): cellular pActivity 6.41
- S1PR3 (sphingosine-1-phosphate receptor 3): cellular pActivity 5.68
- S1PR1 (sphingosine-1-phosphate receptor 1): cellular pActivity 8.66
- S1PR5 (sphingosine-1-phosphate receptor 5): cellular pActivity 6.41
